muscular dystrophies, limb-girdle
Homo sapiens, Harmonizome dataset GAD Gene-Disease Associations

Set type: disease
Association: gene-disease associations curated from genetic association studies
Measurement: genetic association by data aggregation from genome-wide association and other genetic association studies

Genes (11):
- ENO3 (enolase 3)
- FLNC (filamin C)
- KTN1 (kinectin 1)
- LDB3 (LIM domain binding 3)
- MYOZ1 (myozenin 1)
- MYOZ2 (myozenin 2)
- MYOZ3 (myozenin 3)
- NEURL2 (neuralized E3 ubiquitin protein ligase 2)
- SGCZ (sarcoglycan zeta)
- TRIM11 (tripartite motif containing 11)
- TRIM17 (tripartite motif containing 17)
